LY6D (Homo sapiens): relations recorded in curated interaction databases

LY6D interacts with ABCB11 (IntAct/BioGRID) [PMID 21988832]; ACTC1 (BioGRID) [PMID 30890647]; AQP6 (IntAct/BioGRID) [PMID 32296183]; ARFIP2 (IntAct/BioGRID) [PMID 21988832]; CTNNAL1 (BioGRID) [PMID 33961781]; ELOVL4 (IntAct/BioGRID) [PMID 32296183]; GRB2 (IntAct) [PMID 17474147]; GRIN2A (BioGRID) [PMID 33961781]; H2AC20 (BioGRID) [PMID 33961781]; H2AC21 (BioGRID) [PMID 33961781]; MCOLN1 (BioGRID) [PMID 33961781]; MCOLN2 (BioGRID) [PMID 33961781]; PKIB (IntAct/BioGRID) [PMID 21988832]; STX7 (BioGRID) [PMID 33961781]; TMEM31 (BioGRID) [PMID 32296183]; TMEM86B (IntAct/BioGRID) [PMID 32296183]; UBR3 (BioGRID) [PMID 33961781]; VIM (BioGRID) [PMID 33961781].